Organism: Rattus norvegicus
Source: Rat Genome Database disease ontology annotations
Evidence codes: IMP mutant phenotype; ISO sequence orthology; ISS sequence or structural similarity

Genes annotated directly (172):
- Gabra1 (gamma-aminobutyric acid type A receptor subunit alpha 1): ISO from ClinVar PMID:16199547; ISS from MouseDO
- Pign: ISO from ClinVar PMID:16199547
- Pura: ISO from ClinVar PMID:25741868
- Kcnq3: ISO from ClinVar PMID:16883520
- Asah1: ISO from ClinVar PMID:24164096
- Kcna2: ISO from ClinVar PMID:25741868
- Cntnap2 (contactin associated protein 2): ISO from ClinVar PMID:28492532
- Gls: ISO from ClinVar PMID:25741868
- Setd1b: ISO from ClinVar PMID:25741868
- Slc12a5: ISO from CTD
- Ugdh: ISO from ClinVar PMID:25741868
- Trio: ISO from ClinVar PMID:25741868
- Jrk: ISO from CTD PMID:11463517
- Snap25 (synaptosome associated protein 25): ISO from ClinVar PMID:25741868
- Mocs1: ISO from ClinVar PMID:25741868
- Hnrnpu: ISO from ClinVar PMID:22678713
- Wdr45 (WD repeat domain 45): ISO from ClinVar PMID:23176820
- Cnksr2: ISO from ClinVar PMID:25741868
- Gamt (guanidinoacetate N-methyltransferase): ISO from ClinVar PMID:15108290
- Gabbr2: ISO from ClinVar PMID:16199547
- Iqsec2: ISO from ClinVar PMID:21686261
- Pnkp: ISO from ClinVar PMID:25741868
- Morc2: ISO from ClinVar PMID:25741868
- Map2k2: ISO from ClinVar PMID:17366577
- Thg1l: ISO from ClinVar PMID:25741868
- Piga (phosphatidylinositol glycan anchor biosynthesis, class A): ISO from ClinVar PMID:25741868
- Atp1a3: ISO from ClinVar PMID:15260953
- Slc6a8: ISO from ClinVar PMID:28492532
- Kcnb1: ISO from ClinVar PMID:25164438
- Kcna3: ISO from ClinVar PMID:25741868
- Szt2: ISO from ClinVar PMID:28492532
- Mtfmt: ISO from ClinVar PMID:21907147
- Slc2a1: ISO from ClinVar PMID:10980529
- Pigb: ISO from ClinVar PMID:25741868
- Napa: exacerbates, IMP PMID:26156199
- Kcna1: ISO from ClinVar PMID:25741868
- Fasn: ISO from ClinVar PMID:16199547
- Casr: ISO from CTD; ISO from ClinVar PMID:25741868
- Kcnb2: ISO from ClinVar PMID:25741868
- Sik1 (salt-inducible kinase 1): ISO from ClinVar PMID:25741868
- H1f4: ISO from ClinVar PMID:25741868
- Ppp2r1a: ISO from ClinVar PMID:25741868
- Chrna7: ISO from CTD PMID:19136953
- Setbp1: ISO from ClinVar PMID:25741868
- Stx1b: ISO from ClinVar PMID:25741868
- Slc35a2: ISO from ClinVar PMID:25741868
- Dars2: ISO from ClinVar PMID:16199547
- Csnk2a1: ISO from ClinVar PMID:25741868
- Dyrk1a: ISO from ClinVar PMID:25167861
- Aldh7a1: ISO from ClinVar PMID:19142996
- Crebbp: ISO from ClinVar PMID:25741868
- Cldn5: ISO from ClinVar PMID:25741868
- Larp7: ISO from ClinVar PMID:25741868
- Cic: ISO from ClinVar PMID:25741868
- Hcfc1: ISO from ClinVar PMID:24011988
- Atp2b2: ISO from ClinVar PMID:25741868
- Gldc: ISO from ClinVar PMID:10873393
- Acsl4: ISO from ClinVar PMID:25741868
- Rbfox3: ISO from ClinVar PMID:16199547
- Cask (calcium/calmodulin dependent serine protein kinase): ISO from ClinVar PMID:18414213
- Eif2b5: ISO from ClinVar PMID:25741868
- Gria3: ISO from ClinVar PMID:25741868
- Atpaf2: ISO from ClinVar PMID:16199547
- Kcnd1: ISO from ClinVar PMID:25741868
- Rab27a: ISO from ClinVar PMID:10835631
- Zc4h2: ISO from ClinVar PMID:28492532
- Arhgef9: ISO from ClinVar PMID:25741868
- Grin2b: ISO from ClinVar PMID:25741868
- Atp1a2: ISO from ClinVar PMID:16538223
- Dnm1: ISO from ClinVar PMID:23781021; ISS from MouseDO
- Clcn2: ISO from CTD
- Smc1a: ISO from ClinVar PMID:25741868
- Echs1: ISO from ClinVar PMID:25741868
- Cep290: ISO from ClinVar PMID:25741868
- Scn1b: ISO from ClinVar PMID:25741868
- Syngap1: ISO from ClinVar PMID:25741868
- Rbfox1: ISO from ClinVar PMID:24039908; ISO from ClinVar PMID:16199547
- Wdr81: ISO from ClinVar PMID:32581362
- Caprin1: ISO from ClinVar PMID:25741868
- Gabrb1: ISO from ClinVar PMID:25741868
- Col4a1 (collagen type IV alpha 1 chain): ISO from ClinVar PMID:25741868
- Pcdh19 (protocadherin 19): ISO from ClinVar PMID:25741868
- Myt1l: ISO from ClinVar PMID:25741868
- Pdha1: ISO from ClinVar PMID:25741868
- Chrnb2: ISO from ClinVar PMID:25741868
- Atp7b: ISO from ClinVar PMID:10447265
- Bsn (bassoon (presynaptic cytomatrix protein)): ISO from ClinVar PMID:25741868
- Cpt2: ISO from ClinVar PMID:10090476
- Cdkl5: ISO from ClinVar PMID:25741868
- Wwox: ISO from ClinVar PMID:24456803
- Sptan1: ISO from ClinVar PMID:28492532
- Cad: ISO from ClinVar PMID:25741868
- Kcnq5: ISO from ClinVar PMID:18004376
- Slc13a5: ISO from ClinVar PMID:32581362
- Slc32a1: ISO from ClinVar PMID:25741868
- Scn1a (sodium voltage-gated channel alpha subunit 1): ISO from ClinVar PMID:16199547; ISO from CTD PMID:21480876
- Cacnb4: ISO from CTD PMID:10762541; ISO from ClinVar PMID:10762541; ISO PMID:10762541; 3 more
- Arid1a: ISO from ClinVar PMID:25741868
- Ank2: ISO from ClinVar PMID:25741868
- Kcnh1: ISO from ClinVar PMID:25741868
- Kcnma1: ISO from ClinVar PMID:25741868
- Ldlr: ISO from ClinVar PMID:10735632
- Cilk1 (ciliogenesis associated kinase 1): ISO from ClinVar PMID:25741868
- Dcx: ISO from ClinVar PMID:11071144
- Kcnt1: ISO from ClinVar PMID:25741868
- Ehmt1: ISO from ClinVar PMID:28492532
- Hbb-b1: ISO from ClinVar PMID:15181845
- Rorb: ISO from ClinVar PMID:25741868
- Gabrb3 (gamma-aminobutyric acid type A receptor subunit beta 3): ISO from ClinVar PMID:25741868
- Gabrg2 (gamma-aminobutyric acid type A receptor subunit gamma 2): ISO from ClinVar PMID:25741868
- Grin2a: ISO from ClinVar PMID:25741868
- Tubb2b: ISO from ClinVar PMID:25741868
- Tbce: ISO from ClinVar PMID:16199547
- Sptbn1: ISO from ClinVar PMID:25741868
- Kmt2d: ISO from ClinVar PMID:28492532
- Cacna1e: ISO from ClinVar PMID:25741868
- Lifr: ISO from ClinVar PMID:30311386
- Umps: ISO from ClinVar PMID:25741868
- Aven: ISO from ClinVar PMID:25741868
- Zbtb47: ISO from ClinVar PMID:25741868
- Ppp3ca (protein phosphatase 3 catalytic subunit alpha): ISO from ClinVar PMID:25741868
- Scn8a: ISO from ClinVar PMID:24888894
- Pafah1b1 (platelet-activating factor acetylhydrolase 1b, regulatory subunit 1): ISO from ClinVar PMID:25741868
- Trappc9: ISO from ClinVar PMID:25741868
- Ago2: ISO from ClinVar PMID:25741868
- Pten: ISO from ClinVar PMID:25741868
- Kctd7 (potassium channel tetramerization domain containing 7): ISO from ClinVar PMID:28492532
- Usp25: ISO from ClinVar PMID:25741868
- Camk2b: ISO from ClinVar PMID:25741868
- Srcap: ISO from ClinVar PMID:25433523
- Ryr3: ISO from ClinVar PMID:16199547
- Polg: ISO from ClinVar PMID:18546365
- Kdm6a: ISO from ClinVar PMID:23076834
- Chd2: ISO from ClinVar PMID:23708187
- Slc25a10: ISO from ClinVar PMID:25741868
- Ctnnd2: ISO from ClinVar PMID:25741868
- Ctsa: ISO from ClinVar PMID:25741868
- Pgk1: ISO from ClinVar PMID:25741868
- Cyfip2: ISO from ClinVar PMID:21107423
- Mc4r: ISO from ClinVar PMID:10199800
- Smarca2: ISO from ClinVar PMID:25741868
- Cacna1a: ISO from ClinVar PMID:10024348; ISO PMID:11342703
- Epha4: ISO from ClinVar PMID:25741868
- Il1rapl1: ISO from ClinVar PMID:25741868
- Pak3: ISO from ClinVar PMID:25741868
- Nexmif: ISO from ClinVar PMID:23615299
- Kcnq2 (potassium voltage-gated channel subfamily Q member 2): ISO from ClinVar PMID:20437616
- Itsn1: ISO from ClinVar PMID:25741868
- Brat1: ISO from ClinVar PMID:22279524
- Mef2c: ISO from ClinVar PMID:32581362
- Afg3l2: ISO from ClinVar PMID:25741868
- Sox5: ISO from ClinVar PMID:25741868
- Scn2a: ISO from ClinVar PMID:18414213
- Cacna1d: ISO from ClinVar PMID:25741868
- Fcsk (fucose kinase): ISO from ClinVar PMID:25741868
- Prmt7: ISO from ClinVar PMID:25741868
- Stxbp1: ISO from ClinVar PMID:20887364
- Gabrd: ISO from ClinVar PMID:25741868; ISO from CTD; ISO from ClinVar PMID:15115768; 1 more
- Nars2: ISO from ClinVar PMID:25741868
- Vps13b: ISO from ClinVar PMID:15141358
- Sp9: ISO from ClinVar PMID:25741868
- Mthfr: ISO from ClinVar PMID:25741868
- Aars1: ISO from ClinVar PMID:25741868
- Tbck: ISO from ClinVar PMID:25741868
- Cul4b: ISO from ClinVar PMID:25741868
- Mocs2: ISO from ClinVar PMID:10053004
- Dync1h1: ISO from ClinVar PMID:18466635
- Ugp2: ISO from ClinVar PMID:25741868
- Mecp2: ISO from ClinVar PMID:10814718
- Lins1: ISO from ClinVar PMID:25741868
- Cacna1h: ISO from ClinVar PMID:16199547; ISO from ClinVar PMID:15048902
- Phgdh: ISO from ClinVar PMID:14645240

Genes annotated directly: ISO from ClinVar (17):
Pgap2, Abcb1a, Set, Chd8, Kmt2c, Stag1, Cacna2d2, Tnk2, Depdc5, Adgrv1, Dhx9, Kcnip1, Usp19, Alg13, Atrx, Porcn, Huwe1

Further genes annotated to more specific terms (13):
Ano4, Efhc1, Fmr1, Hcn1, Hcn4, Kmt2b, Limk1, Scn3a, Scn9a, Slc6a1, Srgap2, Tbc1d24, Zfhx3

Disease: Idiopathic Generalized Epilepsy
This s a type of epilepsy where seizures originate from both sides of the brain simultaneously, with no identifiable structural abnormality. It is characterized by generalized seizures, including absence, myoclonic, and generalized tonic-clonic seizures. IGE is often considered genetic, with a predisposition to seizures due to genetic factors.
Identifier: DOID:9009315
Synonyms: EIG; genetic generalized epilepsy; primary generalized epilepsy
Parent terms: is a generalized epilepsy
Child terms with annotated genes: generalized epilepsy with febrile seizures plus (10); myoclonic-atonic epilepsy (15); idiopathic generalized epilepsy 20 (1); Childhood Absence Epilepsy 6 (1); Idiopathic Generalized Epilepsy 18 (1); Idiopathic Generalized Epilepsy 16 (1); Idiopathic Generalized Epilepsy 19 (1); Idiopathic Generalized Epilepsy 11 (1); Idiopathic Generalized Epilepsy 12 (1); Idiopathic Generalized Epilepsy 13 (1); Idiopathic Generalized Epilepsy 14 (1); Idiopathic Generalized Epilepsy 15 (1); Idiopathic Generalized Epilepsy 5 (1); Idiopathic Generalized Epilepsy 7 (3); Idiopathic Generalized Epilepsy 8 (1); Idiopathic Generalized Epilepsy 9 (1)
